# TG(22:5(7Z,10Z,13Z,16Z,19Z)/18:3(6Z,9Z,12Z)/22:6(4Z,7Z,10Z,13Z,16Z,19Z))

Organism: Homo sapiens
Source: Harmonizome dataset HMDB Metabolites of Enzymes
Set type: metabolite
Association: protein-metabolite associations by manual literature curation
Measurement: association by literature curation

Genes (34):
DGAT1, MGLL, PNLIP, MOGAT1, APOA4, LIPE, LIPF, PLB1, PNPLA3, DGAT2, CETP, MOGAT3, APOC3, CES1, LIPG, P4HB, CPT1A, MTTP, APOB, LIPC, LIPA, CPT1B, CEL, PNLIPRP2, APOA1,
LPL, CPT2, CD36, APOE, SLC27A1, PNPLA4, MOGAT2, PNLIPRP1, APOA5

Link: http://www.hmdb.ca/metabolites/HMDB55853
